# rno-miR-146b-3p

Organism: Rattus norvegicus
Source: miRDB v6.0
Method: targets predicted by MirTarget, scored from 50 to 100; a score above 80 is most likely real

Predicted targets, score 80 to 90 (12):
- Rnf41 (ring finger protein 41)
- Rita1 (RBPJ interacting and tubulin associated 1)
- Mmaa (metabolism of cobalamin associated A)
- P2ry1 (purinergic receptor P2Y1)
- Pigh (phosphatidylinositol glycan anchor biosynthesis, class H)
- Trabd (TraB domain containing)
- Irak1 (interleukin-1 receptor-associated kinase 1)
- Cldn23 (claudin 23)
- Hsd11b2 (hydroxysteroid 11-beta dehydrogenase 2)
- Setd5 (SET domain containing 5)
- Dynlrb2 (dynein light chain roadblock-type 2)
- Ehf (ets homologous factor)

Predicted targets, score 90 to 100 (6):
- Pax6 (paired box 6)
- Copz1 (coat protein complex I subunit zeta 1)
- Fndc5 (fibronectin type III domain containing 5)
- Vldlr (very low density lipoprotein receptor)
- Mrps2 (mitochondrial ribosomal protein S2)
- Zbtb17 (zinc finger and BTB domain containing 17)
